regulation of DNA replication
Homo sapiens, miEAA, miRPathDB GO Biological process mature

microRNAs (12):
hsa-miR-133b, hsa-miR-146a-5p, hsa-miR-149-5p, hsa-miR-182-5p, hsa-miR-187-3p, hsa-miR-193b-3p, hsa-miR-215-5p, hsa-miR-223-3p, hsa-miR-29a-3p, hsa-miR-574-3p, hsa-miR-92a-1-5p, hsa-miR-99a-3p
